Organism: Homo sapiens
Source: Enrichr library ARCHS4 IDG Coexp
Set type: genes whose expression correlates most with the named gene across public RNA-seq samples
Resource: http://amp.pharm.mssm.edu/archs4

Genes (299):
ABLIM2 ABRA AC004938.5 AC007325.4 AC013461.1 ACHE ACTA1 ACTN2 ACTN3 ADPRHL1 ADSS1 AGL AK1 ALPK3 AMPD1 ANKRD2 ANKRD23 APOBEC2 ARMCX1 ART1 ART3 ASB10 ASB11 ASB12 ASB15
ASB2 ASB5 ATP1B4 ATP2A1 ATP2A2 BAHD1 BIN1 C10orf71 C3orf18 CA3 CACNA1S CACNB1 CACNG1 CACNG6 CALML6 CAND2 CAP2 CAPN3 CASQ1 CASQ2 CAV3 CDH15 CFL2 CH17-472G23.4 CHRNA1
CHRNA10 CHRNB1 CHRND CHRNG CKM CKMT2 CLCN1 CLIC5 CMYA5 COQ10A COQ8A CORO6 COX6A2 COX7A1 CSRP3 CYB5R1 CYP2J2 DCAF6 DDIT4L DES DGCR2 DHRS7C DMPK DUSP13B DUSP26
DUSP29 DYRK1B EEF1A2 EFEMP2 ENO3 EXO5 EXOG FABP3 FAM171A1 FBP2 FBXO32 FBXO40 FEM1A FHL1 FHL3 FLNC FNDC5 FXYD1 FYCO1 GADD45G GAMT GPD1L GPR161 GYS1 HHATL
HJV HMX3 HRC HSPB2 HSPB2-C11orf52 HSPB3 HSPB6 HSPB7 HSPB8 IDI2 IP6K3 IRX3 ITGA7 JPH1 JPH2 KBTBD12 KBTBD13 KCNA7 KCNJ11 KCNJ12 KCNS3 KIF1C KLHL30 KLHL31 KLHL34
KLHL38 KLHL40 KLHL41 LBX1 LDB3 LDHD LMCD1 LMOD2 LRRC14B LRRC2 LRRC20 LRRC30 LRRC39 MACROD1 MAMSTR MAN1A2 MAPK12 MB MLIP MRAS MSS51 MUSTN1 MYADML2 MYBPC1 MYBPC2
MYBPH MYF6 MYH1 MYH2 MYH7 MYL1 MYL11 MYL2 MYL3 MYL6B MYLK2 MYO18A MYO18B MYOD1 MYOG MYOM1 MYOM2 MYOM3 MYOT MYOZ1 MYOZ2 MYOZ3 MYPN NEB NEXN
NIPSNAP2 NMRK2 NNT NOS1 NRAP NT5C1A NTF3 NUDT16L1 OBSCN OPTN P2RX6 PACSIN3 PADI2 PDE4DIP PDLIM3 PEBP4 PERM1 PFKFB1 PFKM PGAM2 PGM1 PHKA1 PHKG1 PKIA PLCD4
PLPP7 POPDC3 PPDPFL PPP1R1A PPP1R27 PPP1R3A PPP1R3C PPP2R3B PPRC1 PRKAA2 PRKAG3 PROB1 PTP4A3 PYGM RAPSN RASA4B RASSF4 RBM24 RP11-334L9.1 RP11-451G4.2 RP11-766F14.2 RPL3L RPL7P3 RPS26P21 RTN2
RYR1 S100A1 S100A5 SCN1B SCN4A SDAD1P2 SEMA6C SGCA SGCD SGCG SH3BGR SHISA4 SIX1 SLC25A4 SLN SLX9 SLX9P1 SMCO1 SMPX SMTNL1 SMTNL2 SMYD1 SNTA1 SOWAHC SPEG
SPTB SRL STAC3 STBD1 STYXL2 SVIL SYNM SYNPO SYNPO2 SYNPO2L SYPL2 TACC2 TAS2R20 TBX15 TCAP TCEA3 TCERG1 TMEM38A TMEM52 TMOD4 TNFRSF13B TNNC1 TNNC2 TNNI1 TNNI2
TNNT1 TNNT3 TOP3A TPM2 TRDN TRIM54 TRIM55 TRIM63 TRIM7 TRIM72 TTN TXLNB UAP1L1 UCP3 UNC45B USP13 VGLL2 WI2-1896O14.1 WWC2 XIRP1 XIRP2 YBX3 YIPF7 ZNF106

Set: SRPK3 IDG kinase ARCHS4 coexpression
